Gene list: Actual Aspiration
Species: Homo sapiens
Database: Harmonizome dataset DisGeNET Gene-Phenotype Associations
Link: https://www.disgenet.org/browser/0/1/0/C2712334
Set type: phenotype
Association: gene-phenotype associations curated from genetic association studies
Measurement: genetic association by data aggregation from genome-wide association and other genetic association studies

Genes (17):
MID1, PURA, GM2A, ATXN8, SYCE1, MATR3, HEXA, ADNP, ALG1, MECP2, LRP12, MAGEL2, LAMA2, SPECC1L, GPHN, GLRA1, IRF2BPL
